Organism: Homo sapiens
Source: Enrichr library Enrichr Users Contributed Lists 2020
Set type: gene lists contributed by users
Resource: https://maayanlab.cloud/Enrichr

Genes (21):
ICAM1, DCN, TNC, IFITM3, CDKN1A, CXCL2, C3, LCN2, CXCL3, TIMP1, IFI44, VIM, PSMB8, SERPING1, SPP1, TLR2, CXCL10, CD44, IFITM2, GFAP, CXCL1

Gene list: saline
